# EAF1

Organism: Homo sapiens
Source: miEAA, NPInter mature

microRNAs (14):
hsa-miR-23b-3p, hsa-miR-410-3p, hsa-miR-1915-3p, hsa-miR-494-3p, hsa-miR-570-3p, hsa-miR-3121-3p, hsa-miR-3143, hsa-miR-603, hsa-miR-548d-3p, hsa-miR-130a-3p, hsa-miR-130b-3p, hsa-miR-23a-3p, hsa-miR-502-3p, hsa-miR-802
